GO term: spontaneous neurotransmitter secretion
Species: Rattus norvegicus
Database: Gene Ontology annotations
Description: Neurotransmitter secretion that occurs in the absence of the action of a secretagogue or a presynaptic action potential.
Identifier: GO:0061669
Synonyms: stimulus-independent neurotransmitter secretion
Parent terms: is a neurotransmitter secretion; part of spontaneous synaptic transmission
Aspect: biological process
Evidence codes: ISO sequence orthology; ISS sequence or structural similarity

Genes annotated directly (3):
- Rims1 (regulating synaptic membrane exocytosis 1): involved in, ISO
- Stx1b (syntaxin 1B): involved in, ISO
- Rims2 (regulating synaptic membrane exocytosis 2): involved in, ISS (occurs in hippocampal neuron; occurs in excitatory synapse); ISS (occurs in hippocampal neuron; occurs in inhibitory synapse); ISO

Genes annotated directly: acts upstream of or within, ISO (4):
Doc2a, Doc2b, Rph3a, Syt1
